# ocular albinism with sensorineural deafness

Organism: Mus musculus
Source: Rat Genome Database disease ontology annotations
Evidence codes: IAGP association of genotype and phenotype

An ocular albinism that is characterized by deafness and vestibular dysfunction and has material basis in digenic inheritance of a mutation in the transcription factor gene MITF on chromosome 3p13 and in the tyrosinase TYR gene on chromosome 11q14.3 that MITF regulates.

Genes annotated directly (1):
- Mitf (melanogenesis associated transcription factor): IAGP from MouseDO

Identifier: DOID:0090100
Synonyms: autosomal recessive Waardenburg syndrome type 2, with ocular albinism; autosomal recessive Waardenburg syndrome type II, with ocular albinism; deafness and ocular albinism; digenic Waardenburg syndrome/albinism; digenic Waardenburg syndrome/ocular albinism; digenic Waardenburg syndrome type 2A with ocular albinism
Parent terms: is a ocular albinism 1; is a autosomal dominant disease; is a digenic disease; is a sensorineural hearing loss
